Gene set: Ganglioside GM2 (d18:0/23:0)
Organism: Homo sapiens
Source: Harmonizome dataset HMDB Metabolites of Enzymes
Set type: metabolite
Association: protein-metabolite associations by manual literature curation
Measurement: association by literature curation
Link: http://www.hmdb.ca/metabolites/HMDB11903

Genes (44):
- PIGG (phosphatidylinositol glycan anchor biosynthesis class G (EMM blood group))
- PIGB (phosphatidylinositol glycan anchor biosynthesis class B)
- GLTP (glycolipid transfer protein)
- GBA2 (glucosylceramidase beta 2)
- PIGQ (phosphatidylinositol glycan anchor biosynthesis class Q)
- LBP (lipopolysaccharide binding protein)
- PIGZ (phosphatidylinositol glycan anchor biosynthesis class Z (Gwada blood group))
- NEU3 (neuraminidase 3)
- CD1B (CD1b molecule)
- PIGF (phosphatidylinositol glycan anchor biosynthesis class F)
- B3GALT4 (beta-1,3-galactosyltransferase 4)
- GBGT1 (globoside alpha-1,3-N-acetylgalactosaminyltransferase 1 (FORS blood group))
- PLEKHA8 (pleckstrin homology domain containing A8)
- CD1C (CD1c molecule)
- B3GNT5 (UDP-GlcNAc:betaGal beta-1,3-N-acetylglucosaminyltransferase 5)
- PIGC (phosphatidylinositol glycan anchor biosynthesis class C)
- GM2A (ganglioside GM2 activator)
- PIGK (phosphatidylinositol glycan anchor biosynthesis class K)
- PIGN (phosphatidylinositol glycan anchor biosynthesis class N)
- B3GALT5 (beta-1,3-galactosyltransferase 5)
- ST3GAL5 (ST3 beta-galactoside alpha-2,3-sialyltransferase 5)
- PIGH (phosphatidylinositol glycan anchor biosynthesis class H)
- GPAA1 (glycosylphosphatidylinositol anchor attachment 1)
- ST8SIA1 (ST8 alpha-N-acetyl-neuraminide alpha-2,8-sialyltransferase 1)
- PIGY (phosphatidylinositol glycan anchor biosynthesis class Y)
- PIGT (phosphatidylinositol glycan anchor biosynthesis class T)
- B4GALNT1 (beta-1,4-N-acetyl-galactosaminyltransferase 1)
- PIGX (phosphatidylinositol glycan anchor biosynthesis class X)
- PIGA (phosphatidylinositol glycan anchor biosynthesis class A)
- PIGU (phosphatidylinositol glycan anchor biosynthesis class U)
- CD1D (CD1d molecule)
- PIGV (phosphatidylinositol glycan anchor biosynthesis class V)
- PLEKHA8P1 (pleckstrin homology domain containing A8 pseudogene 1)
- PIGL (phosphatidylinositol glycan anchor biosynthesis class L)
- GLTPD2 (glycolipid transfer protein domain containing 2)
- CD1E (CD1e molecule)
- CPTP (ceramide-1-phosphate transfer protein)
- PIGP (phosphatidylinositol glycan anchor biosynthesis class P)
- PIGM (phosphatidylinositol glycan anchor biosynthesis class M)
- PIGS (phosphatidylinositol glycan anchor biosynthesis class S)
- PIGW (phosphatidylinositol glycan anchor biosynthesis class W)
- NPC2 (NPC intracellular cholesterol transporter 2)
- CD1A (CD1a molecule)
- PIGO (phosphatidylinositol glycan anchor biosynthesis class O)
